# Dab1

Organism: Mus musculus
Source: miEAA, miRTarBase mature

microRNAs (3):
- mmu-miR-758-3p
- mmu-miR-425-5p
- mmu-miR-26a-5p
